Organism: Danio rerio
Source: Alliance of Genome Resources disease annotations
Evidence codes: IEA electronic annotation

Associated genes (1):
- adam22 (ADAM metallopeptidase domain 22): implicated via orthology, IEA based on ADAM22 (Hsa)

Disease: developmental and epileptic encephalopathy 61
A developmental and epileptic encephalopathy that has material basis in homozygous or compound heterozygous mutation in the ADAM22 gene on chromosome 7q21.
Identifier: DOID:0080434
Synonyms: ADAM22-RELATED CONDITION; DEE61; early infantile epileptic encephalopathy 61; EIEE61
Parent terms: is a early infantile epileptic encephalopathy; is a autosomal recessive disease; is a developmental and epileptic encephalopathy
